# PMC3236061__F5

Organism: Homo sapiens
Source: Harmonizome dataset PFOCR Pathway Figure Associations 2024
Set type: pathway
Association: protein-pathway associations extracted from figures in published literature
Measurement: association by literature curation

Cooperation of the genes in the DNA repair cluster (Pathway Figure Optical Character Recognition, )

Genes (63):
ABL1, APC, APEX1, ARC, ATM, ATR, BCL6, BLM, BRCA1, BRCA2, BRCC3, CDC6, CDKN2A, CYCS, DBF4, DNMT1, ERCC3, EXO1, FAU, GMNN, GTF2H1, GTF2H4, LIG4, MCM2, MCM3,
MLH1, MNAT1, MPO, MSH2, MSH6, NF2, NTHL1, PARP1, PMS1, POLB, POLG, POLH, RAD1, RAD17, RAD23A, RAD50, RAD51, RAD54B, RAN, RBBP8, REV3L, RFC1, RPA1, RPA2, SET,
SMC1A, TDG, TERT, TINF2, UBE2B, UBE2N, UBE2V2, UPF1, VCP, XRCC2, XRCC3, XRCC4, XRCC6

Study: PMC3236061
Link: https://pfocr.wikipathways.org/figures/PMC3236061__F5.html
